microRNA: rno-miR-3587
Species: Rattus norvegicus
Database: miRDB v6.0
Method: targets predicted by MirTarget, scored from 50 to 100; a score above 80 is most likely real

Predicted targets, score 80 to 90 (60):
2310002L09Rikl, Abraxas2, Akap11, Alkal2, Aqp6, Camsap2, Ccne2, Cdc25a, Cdca7, Cend1, Cep120, Coq10b, Cpsf6, Crebrf, Cttnbp2nl, Dek, Dgkq, Dnajb14, Elavl2, Gen1, Gon7, Gpc2, Gpr176, Hnrnpf, Hypk,
Insyn2a, Kdsr, Klhl9, Leng8, Mbl2, Mplkip, Mpped2, Ms4a2, Myh10, Oat, Pabir1, Pdk1, Pds5b, Ppp1r2, Prickle3, Ranbp6, Rbm20, Reck, Rnf14, Rpe, Sapcd1, Selenot, Slc35a4, Snx18, Syt4,
Tbl1xr1, Tex19.2, Tgfb2, Tmem35b, Tnrc6b, Tram1, Ttbk2, Zbtb43, Zeb1, Zfp395

Predicted targets, score 90 to 100 (31):
- Ajuba (ajuba LIM protein)
- Anxa7 (annexin A7)
- Apc2 (APC regulator of WNT signaling pathway 2)
- Atpaf1 (ATP synthase mitochondrial F1 complex assembly factor 1)
- Brd3 (bromodomain containing 3)
- Cdk8 (cyclin-dependent kinase 8)
- Dcp2 (decapping mRNA 2)
- Dnaaf6 (dynein axonemal assembly factor 6)
- Exoc4 (exocyst complex component 4)
- Ferry3 (FERRY endosomal RAB5 effector complex subunit 3)
- Ggact (gamma-glutamylamine cyclotransferase)
- Gpm6a (glycoprotein m6a)
- Gpr6 (G protein-coupled receptor 6)
- Gpr85 (G protein-coupled receptor 85)
- Ikzf5 (IKAROS family zinc finger 5)
- Mindy3 (MINDY lysine 48 deubiquitinase 3)
- N4bp2l1 (NEDD4 binding protein 2-like 1)
- Naa30 (N(alpha)-acetyltransferase 30, NatC catalytic subunit)
- Nudcd1 (NudC domain containing 1)
- Ppp6r3 (protein phosphatase 6, regulatory subunit 3)
- Rev3l (REV3 like, DNA directed polymerase zeta catalytic subunit)
- Rheb (Ras homolog, mTORC1 binding)
- Rnf10 (ring finger protein 10)
- Spin2a (spindlin family member 2A)
- Srpra (SRP receptor subunit alpha)
- Srpx (sushi-repeat-containing protein, X-linked)
- Stag1 (STAG1 cohesin complex component)
- Trhde (thyrotropin-releasing hormone degrading enzyme)
- Twist2 (twist family bHLH transcription factor 2)
- Usp33 (ubiquitin specific peptidase 33)
- Zfp652 (zinc finger protein 652)
